GO term: dendritic cell antigen processing and presentation
Species: Rattus norvegicus
Database: Gene Ontology annotations
Description: The process in which a dendritic cell expresses antigen (peptide or lipid) on its cell surface in association with an MHC protein complex.
Identifier: GO:0002468
Parent terms: is a antigen processing and presentation
Child terms with annotated genes: myeloid dendritic cell antigen processing and presentation (2); plasmacytoid dendritic cell antigen processing and presentation (2)
Aspect: biological process
Evidence codes: ISO sequence orthology; ISS sequence or structural similarity

Genes annotated directly (3):
- Washc1 (WASH complex subunit 1): involved in, ISO
- Mpeg1 (macrophage expressed 1): involved in, ISS; ISO
- Fcgr3a (Fc gamma receptor 3A): involved in, ISO

Further genes annotated to more specific terms (4):
Clec4a3, Clec4a, RT1-Db1, RT1-Da
